Plasmopara viticola: curated Gene Ontology annotations
Source: UniProt-GOA
Evidence codes: EXP inferred from experiment

extracellular region (cellular component, GO:0005576)
- RXLR57 (Secreted RxLR effector protein 57): located in, EXP PMID:29706971
- RXLR35 (Secreted RxLR effector protein 35): located in, EXP PMID:29706971
- RXLR122 (Secreted RxLR effector protein 122): located in, EXP PMID:29706971
- RXLR40 (Secreted RxLR effector protein 40): located in, EXP PMID:29706971
- RXLR86 (Secreted RxLR effector protein 86): located in, EXP PMID:29706971
- RXLR38 (Secreted RxLR effector protein 38): located in, EXP PMID:29706971
- RXLR94 (Secreted RxLR effector protein 94): located in, EXP PMID:29706971
- RXLR93 (Secreted RxLR effector protein 93): located in, EXP PMID:29706971
- RXLR114 (Secreted RxLR effector protein 114): located in, EXP PMID:29706971
- RXLR108 (Secreted RxLR effector protein 108): located in, EXP PMID:29706971
- RxLR16 (Secreted RxLR effector protein 16): located in, EXP PMID:27242731
- RXLR54 (Secreted RxLR effector protein 54): located in, EXP PMID:29706971
- RXLR21 (Secreted RxLR effector protein 21): located in, EXP PMID:29706971
- RXLR126 (Secreted RxLR effector protein 126): located in, EXP PMID:29706971
- RXLR32 (Secreted RxLR effector protein 32): located in, EXP PMID:29706971
- RXLR8 (Secreted RxLR effector protein 8): located in, EXP PMID:29706971
- RXLR120 (Secreted RxLR effector protein 120): located in, EXP PMID:29706971
- RXLR146 (Secreted RxLR effector protein 146): located in, EXP PMID:29706971
- RXLR39 (Secreted RxLR effector protein 39): located in, EXP PMID:29706971
- RxLR63 (Secreted RxLR effector protein 63): located in, EXP PMID:27242731
- RXLR41 (Secreted RxLR effector protein 41): located in, EXP PMID:29706971
- RXLR91 (Secreted RxLR effector protein 91): located in, EXP PMID:29706971
- RXLR100 (Secreted RxLR effector protein 100): located in, EXP PMID:29706971
- RXLR159 (Secreted RxLR effector protein 159): located in, EXP PMID:29706971
- RXLR90 (Secreted RxLR effector protein 90): located in, EXP PMID:29706971
- RxLR19 (Secreted RxLR effector protein 19): located in, EXP PMID:27242731
- RXLR105 (Secreted RxLR effector protein 105): located in, EXP PMID:29706971
- RXLR70 (Secreted RxLR effector protein 70): located in, EXP PMID:29706971
- RxLR28 (Secreted RxLR effector protein 28): located in, EXP PMID:27242731
- RXLR73 (Secreted RxLR effector protein 73): located in, EXP PMID:29706971
- RxLR67 (Secreted RxLR effector protein 67): located in, EXP PMID:27242731
- RxLR11 (Secreted RxLR effector protein 11): located in, EXP PMID:27242731
- RXLR36 (Secreted RxLR effector protein 36): located in, EXP PMID:29706971
- RxLR68 (Secreted RxLR effector protein 68): located in, EXP PMID:27242731
- RxLR17 (Secreted RxLR effector protein 17): located in, EXP PMID:27242731
- RXLR152 (Secreted RxLR effector protein 152): located in, EXP PMID:29706971
- RXLR138 (Secreted RxLR effector protein 138): located in, EXP PMID:29706971
- RXLR118 (Secreted RxLR effector protein 118): located in, EXP PMID:29706971
- RxLR61 (Secreted RxLR effector protein 61): located in, EXP PMID:27242731; located in, EXP PMID:29706971
- RXLR43 (Secreted RxLR effector protein 43): located in, EXP PMID:29706971
- RXLR89 (Secreted RxLR effector protein 89): located in, EXP PMID:29706971
- RxLR25 (Secreted RxLR effector protein 25): located in, EXP PMID:27242731
- RXLR123 (Secreted RxLR effector protein 123): located in, EXP PMID:29706971
- RXLR111 (Secreted RxLR effector protein 111): located in, EXP PMID:29706971
- RxLR66 (Secreted RxLR effector protein 66): located in, EXP PMID:27242731
- RXLR14 (Secreted RxLR effector protein 14): located in, EXP PMID:29706971
- RXLR102 (Secreted RxLR effector protein 102): located in, EXP PMID:29706971
- RXLR50 (Secreted RxLR effector protein 50): located in, EXP PMID:29706971
- RXLR78 (Secreted RxLR effector protein 78): located in, EXP PMID:29706971
- RXLR95 (Secreted RxLR effector protein 95): located in, EXP PMID:29706971
- RXLR154 (Secreted RxLR effector protein 154): located in, EXP PMID:29706971
- RxLR30 (Secreted RxLR effector protein 30): located in, EXP PMID:27242731
- RXLR6 (Secreted RxLR effector protein 6): located in, EXP PMID:29706971
- RXLR160 (Secreted RxLR effector protein 160): located in, EXP PMID:29706971
- RXLR3 (Secreted RxLR effector protein 3): located in, EXP PMID:29706971
- RXLR128 (Secreted RxLR effector protein 128): located in, EXP PMID:29706971
- RXLR24 (Secreted RxLR effector protein 24): located in, EXP PMID:29706971
- RxLR55 (Secreted RxLR effector protein 55): located in, EXP PMID:27242731
- RXLR150 (Secreted RxLR effector protein 150): located in, EXP PMID:29706971
- RxLR29 (Secreted RxLR effector protein 29): located in, EXP PMID:27242731
- RXLR76 (Secreted RxLR effector protein 76): located in, EXP PMID:29706971
- RXLR131 (Secreted RxLR effector protein 131): located in, EXP PMID:30945786
- RXLR161 (Secreted RxLR effector protein 161): located in, EXP PMID:29706971
- RxLR2 (Secreted RxLR effector protein 2): located in, EXP PMID:27242731
- RxLR1 (Secreted RxLR effector protein 1): located in, EXP PMID:27242731
- RXLR12 (Secreted RxLR effector protein 12): located in, EXP PMID:29706971
- RXLR135 (Secreted RxLR effector protein 135): located in, EXP PMID:29706971
- RXLR82 (Secreted RxLR effector protein 82): located in, EXP PMID:29706971
- RXLR144 (Secreted RxLR effector protein 144): located in, EXP PMID:29706971
- RxLR5 (Secreted RxLR effector protein 5): located in, EXP PMID:27242731
- RXLR80 (Secreted RxLR effector protein 80): located in, EXP PMID:29706971
- RXLR81 (Secreted RxLR effector protein 81): located in, EXP PMID:29706971
- RXLR117 (Secreted RxLR effector protein 117): located in, EXP PMID:29706971
- RxLR49 (Secreted RxLR effector protein 49): located in, EXP PMID:27242731
- RXLR147 (Secreted RxLR effector protein 147): located in, EXP PMID:29706971
- H6S3X4 (Secreted RxLR effector protein 18): located in, EXP PMID:22749169
- RXLR153 (Secreted RxLR effector protein 153): located in, EXP PMID:29706971
- RXLR101 (Secreted RxLR effector protein 101): located in, EXP PMID:29706971
- RXLR83 (Secreted RxLR effector protein 83): located in, EXP PMID:29706971
- RXLR85 (Secreted RxLR effector protein 85): located in, EXP PMID:29706971
- RXLR134 (Secreted RxLR effector protein 134): located in, EXP PMID:29706971
- RXLR47 (Secreted RxLR effector protein 47): located in, EXP PMID:29706971
- RXLR51 (Secreted RxLR effector protein 51): located in, EXP PMID:29706971
- RXLR104 (Secreted RxLR effector protein 104): located in, EXP PMID:29706971
- RXLR20 (Secreted RxLR effector protein 20): located in, EXP PMID:29706971
- RXLR124 (Secreted RxLR effector protein 124): located in, EXP PMID:29706971
- RXLR158 (Secreted RxLR effector protein 158): located in, EXP PMID:29706971
- RXLR7 (Secreted RxLR effector protein 7): located in, EXP PMID:29706971
- RxLR64 (Secreted RxLR effector protein 64): located in, EXP PMID:27242731
- RXLR48 (Secreted RxLR effector protein 48): located in, EXP PMID:29706971
- RXLR15 (Secreted RxLR effector protein 15): located in, EXP PMID:29706971
- RXLR149 (Secreted RxLR effector protein 149): located in, EXP PMID:29706971
- RXLR142 (Secreted RxLR effector protein 142): located in, EXP PMID:29706971
- RXLR45 (Secreted RxLR effector protein 45): located in, EXP PMID:29706971
- RXLR37 (Secreted RxLR effector protein 37): located in, EXP PMID:29706971
- RXLR115 (Secreted RxLR effector protein 115): located in, EXP PMID:29706971
- RxLR9 (Secreted RxLR effector protein 9): located in, EXP PMID:27242731
- RXLR151 (Secreted RxLR effector protein 151): located in, EXP PMID:29706971
- RxLR27 (Secreted RxLR effector protein 27): located in, EXP PMID:27242731
- RXLR69 (Secreted RxLR effector protein 69): located in, EXP PMID:29706971
- RXLR71 (Secreted RxLR effector protein 71): located in, EXP PMID:29706971
- RxLR10 (Secreted RxLR effector protein 10): located in, EXP PMID:27242731
- RxLR22 (Secreted RxLR effector protein 22): located in, EXP PMID:27242731
- RXLR31 (Secreted RxLR effector protein 31): located in, EXP PMID:29706971
- RXLR143 (Secreted RxLR effector protein 143): located in, EXP PMID:29706971

host cell (cellular component, GO:0043657)
- H6S3X4: located in, EXP PMID:22749169

host cell cytoplasm (cellular component, GO:0030430)
- RXLR57: located in, EXP PMID:29706971
- RXLR40: located in, EXP PMID:29706971
- RXLR38: located in, EXP PMID:29706971
- RXLR94: located in, EXP PMID:29706971
- NLP2 (NLP effector protein 2): located in, EXP PMID:32117400
- RXLR21: located in, EXP PMID:29706971
- RXLR146: located in, EXP PMID:29706971
- RXLR41: located in, EXP PMID:29706971
- RXLR159: located in, EXP PMID:29706971
- RxLR19: located in, EXP PMID:27242731
- RXLR105: located in, EXP PMID:29706971
- RxLR28: located in, EXP PMID:27242731
- RxLR67: located in, EXP PMID:27242731
- RxLR11: located in, EXP PMID:27242731
- RxLR68: located in, EXP PMID:27242731
- RxLR17: located in, EXP PMID:27242731
- RxLR61: located in, EXP PMID:27242731
- RXLR43: located in, EXP PMID:29706971
- RXLR89: located in, EXP PMID:29706971
- RxLR25: located in, EXP PMID:27242731
- RXLR123: located in, EXP PMID:29706971
- RxLR66: located in, EXP PMID:27242731
- RXLR50: located in, EXP PMID:29706971
- RXLR95: located in, EXP PMID:29706971
- RXLR6: located in, EXP PMID:29706971
- RXLR3: located in, EXP PMID:29706971
- RXLR150: located in, EXP PMID:29706971
- RxLR29: located in, EXP PMID:27242731
- NLP3 (NLP effector protein 3): located in, EXP PMID:32117400
- RxLR2: located in, EXP PMID:27242731
- RXLR135: located in, EXP PMID:29706971
- RXLR144: located in, EXP PMID:29706971
- RXLR81: located in, EXP PMID:29706971
- RxLR49: located in, EXP PMID:27242731
- RXLR147: located in, EXP PMID:29706971
- RXLR83: located in, EXP PMID:29706971
- NLP1 (NLP effector protein 1): located in, EXP PMID:32117400
- RXLR20: located in, EXP PMID:29706971
- RXLR124: located in, EXP PMID:29706971
- RXLR158: located in, EXP PMID:29706971
- RXLR7: located in, EXP PMID:29706971
- RxLR64: located in, EXP PMID:27242731
- RXLR48: located in, EXP PMID:29706971
- RXLR15: located in, EXP PMID:29706971
- RXLR149: located in, EXP PMID:29706971
- RXLR37: located in, EXP PMID:29706971
- RXLR115: located in, EXP PMID:29706971
- RxLR9: located in, EXP PMID:27242731
- RxLR27: located in, EXP PMID:27242731
- RxLR10: located in, EXP PMID:27242731
- RXLR31: located in, EXP PMID:29706971

host cell endoplasmic reticulum membrane (cellular component, GO:0044167)
- RXLR80: located in, EXP PMID:29706971
- RXLR151: located in, EXP PMID:29706971

host cell membrane (cellular component, GO:0033644)
- RXLR126: located in, EXP PMID:29706971
- RXLR47: located in, EXP PMID:29706971

host cell mitochondrion (cellular component, GO:0033650)
- RXLR54: located in, EXP PMID:29706971

host cell nucleus (cellular component, GO:0042025)
- RXLR57: located in, EXP PMID:29706971
- RXLR35: located in, EXP PMID:29706971
- RXLR122: located in, EXP PMID:29706971
- RXLR40: located in, EXP PMID:29706971
- RXLR38: located in, EXP PMID:29706971
- RXLR94: located in, EXP PMID:29706971
- RXLR93: located in, EXP PMID:29706971
- RXLR108: located in, EXP PMID:29706971
- RxLR16: located in, EXP PMID:28410577; located in, EXP PMID:27242731
- RXLR54: located in, EXP PMID:29706971
- RXLR21: located in, EXP PMID:29706971
- RXLR8: located in, EXP PMID:29706971
- RXLR120: located in, EXP PMID:29706971
- RXLR146: located in, EXP PMID:29706971
- RXLR39: located in, EXP PMID:29706971
- RxLR63: located in, EXP PMID:27242731
- RXLR41: located in, EXP PMID:29706971
- RXLR91: located in, EXP PMID:29706971
- RXLR100: located in, EXP PMID:29706971
- RXLR159: located in, EXP PMID:29706971
- RxLR19: located in, EXP PMID:27242731
- RXLR105: located in, EXP PMID:29706971
- RXLR70: located in, EXP PMID:29706971
- RxLR28: located in, EXP PMID:27242731
- RxLR67: located in, EXP PMID:27242731
- RxLR11: located in, EXP PMID:27242731
- RXLR36: located in, EXP PMID:29706971
- RxLR68: located in, EXP PMID:27242731
- RxLR17: located in, EXP PMID:27242731
- RXLR152: located in, EXP PMID:29706971
- RXLR138: located in, EXP PMID:29706971
- RXLR118: located in, EXP PMID:29706971
- RxLR61: located in, EXP PMID:29706971; located in, EXP PMID:27242731
- RXLR43: located in, EXP PMID:29706971
- RXLR89: located in, EXP PMID:29706971
- RxLR25: located in, EXP PMID:27242731
- RXLR123: located in, EXP PMID:29706971
- RXLR111: located in, EXP PMID:29706971
- RxLR66: located in, EXP PMID:27242731
- RXLR14: located in, EXP PMID:29706971
- RXLR102: located in, EXP PMID:29706971
- RXLR50: located in, EXP PMID:29706971
- RXLR95: located in, EXP PMID:29706971
- RxLR30: located in, EXP PMID:27242731
- RXLR6: located in, EXP PMID:29706971
- RXLR3: located in, EXP PMID:29706971
- RXLR128: located in, EXP PMID:29706971
- RXLR24: located in, EXP PMID:29706971
- RXLR150: located in, EXP PMID:29706971
- RxLR29: located in, EXP PMID:27242731
- RXLR76: located in, EXP PMID:29706971
- RXLR161: located in, EXP PMID:29706971
- RxLR2: located in, EXP PMID:27242731
- RxLR1: located in, EXP PMID:27242731
- RXLR135: located in, EXP PMID:29706971
- RXLR82: located in, EXP PMID:29706971
- RXLR144: located in, EXP PMID:29706971
- RxLR5: located in, EXP PMID:27242731
- RXLR81: located in, EXP PMID:29706971
- RXLR117: located in, EXP PMID:29706971
- RxLR49: located in, EXP PMID:27242731
- RXLR147: located in, EXP PMID:29706971
- RXLR101: located in, EXP PMID:29706971
- RXLR83: located in, EXP PMID:29706971
- RXLR134: located in, EXP PMID:29706971
- RXLR51: located in, EXP PMID:29706971
- RXLR104: located in, EXP PMID:29706971
- RXLR20: located in, EXP PMID:29706971
- RXLR124: located in, EXP PMID:29706971
- RXLR158: located in, EXP PMID:29706971
- RXLR7: located in, EXP PMID:29706971
- RxLR64: located in, EXP PMID:27242731
- RXLR48: located in, EXP PMID:29706971
- RXLR15: located in, EXP PMID:29706971
- RXLR149: located in, EXP PMID:29706971
- RXLR142: located in, EXP PMID:29706971
- RXLR45: located in, EXP PMID:29706971
- RXLR37: located in, EXP PMID:29706971
- RXLR115: located in, EXP PMID:29706971
- RxLR9: located in, EXP PMID:27242731
- RxLR27: located in, EXP PMID:27242731
- RXLR69: located in, EXP PMID:29706971
- RxLR10: located in, EXP PMID:27242731
- RxLR22: located in, EXP PMID:27242731
- RXLR31: located in, EXP PMID:29706971

host cell plasma membrane (cellular component, GO:0020002)
- RXLR90: located in, EXP PMID:29706971
- RXLR154: located in, EXP PMID:29706971
- RxLR55: located in, EXP PMID:27242731
- RXLR131: located in, EXP PMID:30945786
- RXLR153: located in, EXP PMID:29706971
- RXLR85: located in, EXP PMID:29706971
- RXLR143: located in, EXP PMID:29706971
